Organism: Rattus norvegicus
Source: Gene Ontology annotations
Aspect: biological process
Evidence codes: ISO sequence orthology

Genes annotated directly (1):
- Cntnap2 (contactin associated protein 2): acts upstream of or within, ISO

Further genes annotated to more specific terms (31):
Bbs10 Top2a Cabp4 Atp2b2 Vsx1 Nrxn1 Zhx2 Mtpn Casz1 Nfix Rho Wnt7a Ikzf1 Cfh Ulk1 Grid2 Bhlhe22 Vsx2 Ccdc134 Kndc1 Ophn1 Ndp Ptn Prox1 Irx6
Psen1 Prdm1 Cbln1 Gnat2 Irx5 Naglu

GO term: glutamatergic neuron differentiation
The process in which a relatively unspecialized cell acquires the specialized features of a glutamatergic neuron.
Identifier: GO:1905962
Parent terms: is a neuron differentiation
Child terms with annotated genes: cerebellar granule cell differentiation (13); Cajal-Retzius cell differentiation (1); retinal bipolar neuron differentiation (17)
